Organism: Homo sapiens
Source: ChEA3 tissue library, skin
Content: genes co-expressed with the factor in samples of this tissue

Co-expressed genes (300):
AICDA, CDH7, SLC29A4, KCNMB1, STK31, ZNF320, MOGAT3, NOVA1, HIF3A, CACNA1D, MS4A10, CNR2, AC083899.1, RBM20, SLC26A4, ZNF99, XKR4, AFMID, AC074141.3, ANKS4B, TFAP4, SCRG1, SYT12, PDE11A, DLX6,
H2BC26, LRRC4C, CRB1, ZNF527, RAB2B, RP11-15G8.1, RP11-354K4.1, LRRC74B, OR7D2, CNDP1, SUZ12P1, SYCP3, GPLD1, KHDRBS2, MIR9-1HG, RSKR, RP11-154D6.2, GDPGP1, CSF2RA, NEK5, TRIM72, LLNLF-187D8.1, AP3B2, PTGES3L, CD3G,
NIFKP4, KB-1980E6.2, LILRA5, ZNF891, MYO3B, ZNF66, RPS2P45, RSRC1, RHD, CCNB3P1, ALG14, MAP3K15, HNF1B, RP11-820K3.2, BTBD7P1, FOXP2, DDX25, RP11-503N18.5, SHROOM1, USHBP1, CCL16, IMPG2, PEAK3, RIMS2, MOBP,
RP11-44M6.3, AC002429.5, ZNF414, PCDHB1, RP11-451G4.2, MIGA1, GPALPP1, MMACHC, RP1-34L19.1, AC091493.1, LGI1, GPR37L1, ADRB1, U2AF1L4, RND1, RP11-628J14.1, PLEKHD1, TBR1, WBP2NL, MS4A2, PPIL6, GDF9, TIPE1, SHOX, ZNF333,
RP5-928E24.4, RP11-507M3.1, NUGGC, PGBD4, PIGX, GPR83, C10orf67, RNFT2, SKIDA1, MARVELD2, KLLN, FOXB1, RNF157, IDO2, ZNF554, UNC13C, ZBTB25, ZNG1E, ABC7-42418200C9.1, HTATSF1P1, RP11-111M22.2, SIX3, LIX1, SEPHS1P4, SIGLEC10,
RP4-569D19.5, POU5F1B, FAM110D, FER1L5, ZDHHC15, LRRC2, FAR1P1, TLCD2, AC007562.1, AC092066.6, AL022578.1, SULT1C2, NEUROD1, AC098824.6, FILIP1, SLC25A48, FAM76A, ZNF483, SERAC1, KLHL33, KLHL30, MKRN9P, ZNF200, LIN52, MYH7B,
CTB-134H23.3, PDE4C, CDKL1, SRGAP2B, ZNF397, ZBTB8B, CTD-2026D20.3, PCDHGB6, SLC5A5, ZNF774, CELF5, DRAXIN, GCM1, CTD-2528L19.4, TRIM80P, NKAP, SSTR2, GIMAP1, CFAP68, CEBPZOS, PPIAL4G, PCDH17, AMER3, ZNF546, SFI1,
CA5A, FAUP1, HCN1, TPH1, TMEM191C, FFAR2, CFAP157, TMC5, PAH, OR51E2, RP4-701O16.5, GP2, CHRNA7, RP5-859M6.1, TRIM73, ZNF285, CRPPA, RP11-350G24.2, TRIM49B, CACNA1A, CACNG8, CCDC27, TTYH1, YTHDF2P1, TM2D1,
SLC36A2, ZNF70, SUMO2P6, C16orf54, HDIP1, FAM74A4, SPIRE2, RP11-20I23.3, SLC13A5, GSG1, C6orf141, TNFSF15, ART4, ZC2HC1C, ZNF713, ILDR2, DCLRE1C, FBXO48, GRIA4, FAM221A, AC007229.3, RYR3, PCDH15, RP11-74E24.2, TRMT9B,
RABL2B, ENPP7P14, TCF23, RPS3AP46, RP11-44F14.1, ZNF578, C9orf78, TMEM130, AC008686.1, PRORSD1P, TRIM58, AS3MT, AC004386.4, ZNF268, PRR25, RPEP5, CTD-2192J16.24, ETFBKMT, FN3K, ACSL6, B3GAT1, CT55, SLC3A1, RP5-1000K24.2, FFAR4,
ASGR1, PRR19, SLC60A2P1, PAX5, BCL2L14, FAM153B, ADH4, TRIM41, MGAT4C, ZFP14, DOK2, TAT, ZNF599, ZNF383, ZNF677, ZNF660, VWC2, SLC26A8, IAPP, RAMAC, CDC20B, CTD-2537L20.1, TCEAL6, CIBAR1P2, DGKB,
TMBIM4, TCEANC, ZNF829, SLITRK4, ARHGAP44, SV2C, ZSWIM1, ZNF492, SPAG16, SAG, PIAS2, CA5B, NPFFR1, AGXT, CCDC198, UPB1, THAP5, ATP6AP1L, TMC2, ZNG1F, TFDP2, SLC9A4, ZNF345, HTN3, ZNF284

Transcription factor: NPAS3 (neuronal PAS domain protein 3)
